PMC3446379-bcr3144-S2.XLS-up-ENSG00000064787
Homo sapiens, Enrichr library Rummagene signatures

Study: PMC3446379
Set type: gene sets mined from supplementary tables of open-access papers
Resource: https://rummagene.com/

Labelled up (368):
ABAT, ACAA1, ACAD9, ACADVL, ACO2, ACTA2, ACTB, ACTN4, ACTR3, ADAM9, ADGRV1, AGXT, AHNAK, AKR1C1, AKR1C2, AKR1C3, AKR1C4, ALDH1A3, ALDH5A1, ALDH7A1, ALDOA, ALDOC, ANP32A, ANP32CP, ANP32E,
ANXA11, ANXA2, ANXA2P2, ANXA3, ANXA4, APMAP, APP, APPL2, ARC, ARL6IP5, ARPC3, ARPC4, ARPC5, ASAH1, ATAD3A, ATAD3B, ATAD3C, ATP13A1, ATP1A1, ATP1B3, ATP5F1D, ATP5IF1, ATP5MC1, BANF1, BASP1,
BCAT2, BLOC1S5, CAB39, CALR, CALU, CAMK2G, CAPG, CAPN1, CAPNS1, CAPZB, CAST, CAT, CD47, CD59, CD99, CDC6, CDH1, CFL1, CHMP4B, CHMP4BP1, CHP1, CKAP4, CLCC1, CLIC3, CLTB,
CNP, CNPY2, COLGALT1, COPS7B, CORO1A, CORO7, COTL1, CPOX, CPSF7, CRABP2, CSNK2B, CSTB, CTNND1, CTSA, CTSH, CYB5A, CYB5B, CYB5R1, CYCS, DBI, DBNL, DCUN1D1, DDX23, DHRS4, DHRS4L1,
DHRS4L2, DHX36, DHX38, DLD, DMD, DNM1, DNM2, DNM3, ECH1, EHD4, EIF4E, EPB41L1, EPHA2, EPS8L2, ERO1A, ESYT2, ETFA, ETFB, EVPL, EZR, FABP5, FABP5P3, FAM114A1, FAM174B, FARSA,
FH, FKBP1A, FKBP1C, FN1, GALNT2, GALNT3, GAPDH, GATD3, GCSH, GFM1, GGH, GIGYF2, GLB1, GLG1, GLUD1, GLUD2, GNA13, GNA14, GNAS, GNB2, GOLPH3L, GPD1L, GSTM1, GSTM5, GYG1,
H2AC20, H3C13, H3C14, H3C15, HACD2, HADH, HADHA, HADHB, HIBADH, HM13, HMGN1, HNRNPR, HNRNPUL1, HPRT1, HSP90B1, HSP90B2P, HSPE1, IDH1, INF2, IQGAP1, IRF2BPL, IST1, ITGB1, ITGB4, JUP,
KDM1A, KPNA4, KTN1, LAMP1, LASP1, LDHA, LDHAL6A, LDHAL6B, LGALS1, LGALS3, LIMA1, LIPA, LLGL2, LNPK, LPCAT1, LRRC47, LSM4, LTA4H, LXN, MAP2K1, MAP4, MARCKSL1, MBNL2, MBOAT7, MESD,
METAP2, MGLL, MICOS13, MIDEAS, MOGS, MRPL49, MRTO4, MSH2, MVD, MYH14, MYL9, MYO15A, MYO1B, NAMPT, NANS, NARS1, NCEH1, NDRG1, NGLY1, NIBAN2, NIT2, NQO1, NRBP1, NSFL1C, NUBPL,
NUCB1, NUCKS1, NUTF2, OAT, OPA1, OSTC, OXSR1, P4HB, PABPC4, PAK2, PAWR, PCK2, PCNA, PCYOX1, PDAP1, PDIA3, PDIA4, PDIA6, PDLIM1, PDLIM5, PDXK, PEBP1, PEPD, PFKP, PFN2,
PGD, PGRMC1, PHF3, PKM, PKP2, PLCB3, PLEC, PLEKHA7, PLOD3, PMPCB, POFUT1, POLE4, PON2, PPIB, PPIC, PPL, PPM1H, PPP1R14B, PPT1, PRDX2, PRDX4, PRMT6, PRPS1, PRPS2, PRPSAP1,
PSAP, PSMD7, PTPMT1, PTPRF, PYCARD, PYGL, RAB11B, RAB5B, RALA, RAP1B, RAP1BL, RAP2B, RBM17, RCC1, RCC2, RCN2, RDX, REEP6, RFC4, RFESD, RHOA, RRP1, RTN4, RUFY1, S100A10,
S100A11, S100A13, S100A14, SCAMP2, SCARB1, SCARB2, SDC1, SEC23A, SEPTIN2, SEPTIN8, SERPINB1, SERPINB6, SF3A2, SGPL1, SLC25A1, SLC2A1, SLC44A2, SMC1A, SPINT1, SPTAN1, SPTBN1, SRM, SRPRB, SRRM1, SSH3,
SUCLG2, SYPL1, TACSTD2, TALDO1, TAX1BP3, TFG, TFRC, TMA7, TMA7B, TMBIM6, TMED5, TMEM109, TMEM41A, TMEM97, TMOD3, TOMM5, TOP2B, TOR1AIP1, TPM1, TPM2, TPM4, TRIM16, TRIM16L, TRIM25, TSC22D2,
TTN, TUBA4A, TXNDC12, TXNL1, UBXN4, UQCR10, USF3, VAMP3, VAMP8, VASP, VCL, VDAC1, VDAC3, VPS4A, WDR11, XRN2, ZC3H18, ZNF185
